Organism: Homo sapiens
Source: Harmonizome dataset DISEASES Text-mining Gene-Disease Association Evidence Scores
Set type: disease
Association: gene-disease associations from automated text-mining of biomedical literature
Measurement: association by text-mining

Genes (58):
FGF7, IL1A, EREG, LGALS8, KRT16, MIB1, SPRR1B, PCNA, DEFB4A, DEFB103A, SNRNP40, A1BG, EGFR, DEFB103B, PRKCH, FGFR2, CASP14, MMP9, IVL, MT2A, ID1, FLG, PATE1, PSMD10, S100A1,
S100A7, COCH, MMP2, KRT1, IL6, ICAM1, TGFA, ICAM2, HIF1A, PRDX2, CRLF1, KRT10, TGFB1, TIMP1, IFNGR1, S100A8, KRT13, SLPI, ALPG, ALPP, ALPL, HSP90B1, GAPDH, FN1, LGALS4,
HEXB, IL1B, MMP1, AREG, PGK1, ANXA2, CCL20, MYC

Gene list: cholesteatoma of middle ear
